Organism: Caenorhabditis elegans
Source: WormEnrichr library Coexpression Predicted GO Biological Process 2018
Set type: genes predicted for the term from their co-expression with genes already linked to it

Genes (136):
- dhod-1 (Dihydroorotate dehydrogenase (quinone), mitochondrial)
- eelo-2 (Peptidase M3A/M3B catalytic domain-containing protein)
- sphk-1 (Sphingosine kinase 1)
- rpl-6 (Large ribosomal subunit protein eL6)
- Y54E10A.11 (E3 ubiquitin-protein ligase listerin)
- aars-1 (Alanine--tRNA ligase, mitochondrial)
- copg-1 (Coatomer subunit gamma;putative coatomer subunit gamma)
- mars-1 (Methionine--tRNA ligase, cytoplasmic;tRNA-binding domain-containing protein)
- T04A8.7 (1,4-alpha-glucan branching enzyme)
- pgm-1 (phosphoglucomutase (alpha-D-glucose-1,6-bisphosphate-dependent))
- letm-1 (Mitochondrial proton/calcium exchanger protein)
- agef-1 (SEC7 domain-containing protein)
- Y41D4A.4 (Transmembrane 9 superfamily member)
- cblc-1 (MMACHC-like protein)
- klf-1 (Kruppel-like factor 1)
- rde-1 (Piwi domain-containing protein)
- gly-3 (Polypeptide N-acetylgalactosaminyltransferase 3)
- wars-1 (Tryptophan--tRNA ligase, cytoplasmic)
- rtel-1 (Regulator of telomere elongation helicase 1 homolog)
- trak-1 (HAP1 N-terminal domain-containing protein)
- abcf-3 (ABC transporter domain-containing protein)
- coq-8 (Atypical kinase coq-8, mitochondrial)
- tars-1 (Threonine--tRNA ligase, cytoplasmic;threonine--tRNA ligase)
- R07E3.1 (Papain family cysteine protease;Pept_C1 domain-containing protein)
- kcc-1 (K+/Cl-Cotransporter;Solute carrier family 12 member 6)
- rme-8 (J domain-containing protein)
- atad-3 (ATPase family AAA domain-containing protein 3)
- nmrk-1 (Molybdopterin synthase catalytic subunit)
- gly-5 (Polypeptide N-acetylgalactosaminyltransferase 5)
- let-754 (Adenylate kinase)
- phb-2 (Mitochondrial prohibitin complex protein 2)
- mig-23 (Nucleoside-diphosphatase mig-23)
- hmgr-1 (3-hydroxy-3-methylglutaryl coenzyme A reductase)
- cars-1 (Cysteine--tRNA ligase, cytoplasmic)
- K02F3.2 (putative calcium-binding mitochondrial carrier K02F3.2)
- F46F11.1 (Inositol hexakisphosphate and diphosphoinositol-pentakisphosphate kinase)
- ikke-1 (Inhibitor of nuclear factor kappa-B kinase epsilon subunit homolog 1)
- rha-2 (Putative ATP-dependent RNA helicase rha-2)
- rps-4 (Small ribosomal subunit protein eS4)
- eef-2 (Elongation factor 2)
- skih-2 (Helicase SKI2W)
- T05H10.1 (Ubiquitin carboxyl-terminal hydrolase 47)
- iars-1 (Isoleucine--tRNA ligase, cytoplasmic)
- vha-6 (V-type proton ATPase 116 kDa subunit a 3)
- fars-3 (Phenylalanine--tRNA ligase beta subunit)
- odr-8 (Ufm1-specific protease)
- cogc-2 (Conserved oligomeric Golgi complex subunit 2)
- iars-2 (isoleucine--tRNA ligase)
- pcp-3 (Peptidase S28)
- hmt-1 (Heavy metal tolerance factor 1)
- copb-1 (Coatomer subunit beta)
- rrf-3 (RNA-directed RNA polymerase)
- mrps-9 (Small ribosomal subunit protein uS9m)
- eat-6 (Sodium/potassium-transporting ATPase subunit alpha)
- gmps-1 (putative GMP synthase)
- pph-5 (Serine/threonine specific protein phosphatases domain-containing protein;Serine/threonine-protein phosphatase 5)
- ddl-3 (TPR_REGION domain-containing protein)
- tsn-1 (Staphylococcal nuclease domain-containing protein 1)
- dis-3 (putative exosome complex exonuclease RRP44)
- vps-11 (Vacuolar protein sorting-associated protein 11 homolog)
- clk-2 (Telomere length regulation protein clk-2)
- gpi-1 (Glucose-6-phosphate isomerase)
- disl-2 (DIS3-like exonuclease 2)
- haf-6 (ABC transporter ATP-binding protein;Mitochondrial potassium channel ATP-binding subunit)
- cra-1 (N-terminal acetyltransferase B complex subunit NAA25 homolog)
- coq-1 (All trans-polyprenyl-diphosphate synthase PDSS1)
- uba-1 (E1 ubiquitin-activating enzyme)
- trpp-8 (Trafficking protein particle complex subunit 8)
- erm-1 (Moesin/ezrin/radixin homolog 1)
- K10C3.5 (Elongation factor-like 1;Tr-type G domain-containing protein)
- R05D3.12 (DNA topoisomerase 2;Putative DNA topoisomerase 2, mitochondrial)
- fbxl-3 (Putative RNA-binding protein EEED8.10)
- aman-2 (Alpha-mannosidase)
- pms-2 (Mismatch repair endonuclease PMS2)
- bckd-1B (2-oxoisovalerate dehydrogenase subunit beta, mitochondrial)
- gfm-1 (Elongation factor G, mitochondrial)
- vars-1 (valine--tRNA ligase)
- uso-1 (Uso1_p115_head domain-containing protein)
- sart-3 (Spliceosome associated factor 3, U4/U6 recycling protein)
- ears-1 (glutamate--tRNA ligase)
- rml-1 (UTP--glucose-1-phosphate uridylyltransferase)
- nars-1 (Asparagine--tRNA ligase, cytoplasmic)
- clh-5 (Chloride channel protein)
- copd-1 (putative coatomer subunit delta)
- Y45F10D.7 (Small-subunit processome Utp21 domain-containing protein)
- ints-2 (INTegrator complex Subunit homolog)
- gcn-1 (TOG domain-containing protein)
- fce-1 (CAAX prenyl protease 1 homolog)
- lars-2 (leucine--tRNA ligase)
- marc-6 (RING-type E3 ubiquitin transferase)
- chc-1 (putative clathrin heavy chain 1)
- fars-1 (phenylalanine--tRNA ligase)
- phka-1 (Phosphorylase b kinase regulatory subunit;putative phosphorylase b kinase regulatory subunit alpha)
- vps-54 (Vacuolar protein sorting-associated protein 54)
- kars-1 (Lysine--tRNA ligase)
- pst-1 (Adenosine 3'-phospho 5'-phosphosulfate transporter 1)
- nol-6 (Nucleolar protein 6)
- erfa-3 (GTP-eEF1A C-terminal domain-containing protein;Tr-type G domain-containing protein)
- cox-15 (EOG090X04TT)
- rack-1 (Small ribosomal subunit protein RACK1)
- fbf-2 (Fem-3 mRNA-binding factor 2)
- F44E7.4 (Insulin-degrading enzyme)
- smp-2 (Sema domain-containing protein)
- ppk-3 (1-phosphatidylinositol-3-phosphate 5-kinase)
- wrn-1 (ATP-dependent helicase wrn-1)
- tufm-2 (protein-synthesizing GTPase)
- gex-3 (Membrane-associated protein gex-3)
- pitr-1 (Phosphate transporter)
- fln-1 (Calponin-homology (CH) domain-containing protein;FiLamiN (actin binding protein) homolog)
- vps-35 (Vacuolar protein sorting-associated protein 35)
- Y54E2A.4 (Activating signal cointegrator 1 complex subunit 3;SEC63 domain-containing protein)
- cogc-6 (Conserved oligomeric Golgi complex subunit 6)
- ocrl-1 (Rho-GAP domain-containing protein)
- mogs-1 (Mannosyl-oligosaccharide glucosidase)
- farl-11 (DUF3402 domain-containing protein;Far11/STRP C-terminal domain-containing protein)
- app-1 (Xaa-Pro aminopeptidase app-1)
- fem-1 (Sex-determining protein fem-1)
- mrps-15 (Small ribosomal subunit protein uS15m)
- lars-1 (Leucine--tRNA ligase)
- sec-61.A (Translocon Sec61/SecY plug domain-containing protein)
- pars-1 (proline--tRNA ligase)
- ric-7 (CRAL-TRIO domain-containing protein;DUF1336 domain-containing protein;uncharacterized protein)
- catp-6 (Cation-transporting ATPase 13A3;Cation-transporting P-type ATPase N-terminal domain-containing protein;putative cation-transporting ATPase catp-6)
- sec-23 (Protein transport protein SEC23)
- spl-1 (Sphingosine-1-phosphate lyase)
- F46B6.6 (Tr-type G domain-containing protein)
- gsy-1 (Glycogen)
- sptl-1 (Serine palmitoyltransferase 1)
- Y53C12B.1 (U3 small nucleolar RNA-associated protein 13 C-terminal domain-containing protein)
- nra-2 (Nicalin)
- rpsa-1 (Small ribosomal subunit protein uS2)
- ech-5 (Enoyl-CoA hydratase, mitochondrial)
- vacl-14 (Protein VAC14 homolog)
- smgl-1 (Neuroblastoma-amplified sequence)
- mppb-1 (Mitochondrial-processing peptidase subunit beta)
- vha-7 (V-type proton ATPase 116 kDa subunit a 4)

Gene set: lysosomal transport (GO:0007041)
